Organism: Homo sapiens
Source: ChEA3, GTEx co-expression library
Content: the 300 genes whose expression follows the factor's most closely across GTEx samples

Co-expressed genes (300):
LINC02106 BARX1 HOXA13 BARX1-DT HOXD13 BMP4 THUMPD1 HOXD12 EVX1 ECRG4 RSPO2 GLIS1 CGNL1 MEIS1 SOCS2-AS1 CPA6 PRDM8 ADAM33 PAGE4 GSTM2 FOXA1 CHD3 VIPR2 SRC ROR2
HOXB13 NR2F1 HOXD10 NBL1 EBF4 XYLT2 TMPRSS2 FOXF1 ISL2 ANO7 KLK2 NME4 AADACL4 GATA5 MECOM SGSM3 NUMA1 PGC SCUBE2 CREB3L4 COL4A5 MLPH NKX3-1 CCKAR STEAP2
SLC9A4 GATA2 COL16A1 KLK4 EPHA3 LIPF EDNRA TMEM51 MEIS2 FOXP4 PGA4 MUC6 FZD10-AS1 CBFA2T2 CA9 HOXA11-AS SPDEF AR ESR1 PRAC1 SEMA3E C9orf152 PI16 KCNE2 SLC4A2
ATP4A ACP3 KLKP1 HOXD11 PGA5 ATP4B RD3 ZNF761 KLK3 HOXD9 SALL3 RSPO1 PSCA CBLIF VSIG2 LINC01082 GHRL SLC45A3 MRGPRF DIO3OS SLC30A4 TMEM248 PGA3 EYA1 FBLN1
LTBP4 AMD1 SOCS2 TRIM50 FGF10 VWA2 PRAC2 CLIC6 ADGRA2 LINC02381 RDH11 SIDT2 LINC01748 SMO ANTXR2 BAIAP2L1 TTC6 SST CAPN6 TOX3 ALDH1A3 FGF10-AS1 RAI2 MLNR CXCL17
GCNT2 NSUN5P1 ARFIP2 ANXA10 HPSE2 EVX1-AS INSRR PNPLA7 EML1 CLDN18 NEDD4L NCOA7-AS1 LINC01926 DENND2B SLC38A11 MUC1 LINC00561 SSH3 P2RX2 CREB3L1 NXN ARSD SLC7A3 TTC28-AS1 PACERR
GABRE SFRP1 MKX PDILT LRRC3-DT CTSE TMCO4 LINC00261 PABPC4L FENDRR DCHS1 CYSTM1 SULT1C5P CACHD1 MUC5AC RGMB COL5A1 PBX1 TRIM74 AAMP NDN TM9SF3 SLC60A1 CHRNA2 ME3
LINC00365 SRSF1 TMEM238L PLPP5 VSIG1 MANBAL NPDC1 NPY ELAPOR1 TFF2 MRGPRF-AS1 TMEM8B CHIA BOC NME3 GPER1 SAMD11 PDZRN3 SSC5D PCAT18 RFX6 PBX3 SLC25A27 NFATC4 RFLNA
MASP1 CCKBR SPON2 C1QTNF7 TPM3P9 WLS TACR2 TNRC18 ARMCX4 SETD1B COG7 SCMH1 HSF4 EPN3 RBM6 GLB1L2 MYLK MICALL1 NSMCE4A CTBP2 SELENOM ZNF444 KRTCAP3 RUSF1 ADAM17
OSBPL7 EVX2 ABL1 PIK3C2G LRRC14 KLHL42 MYOC TIA1 SETBP1 LINC01594 HOXB3 PTPRK TRIM73 UNC45A DIRAS3 ALDH1A1 PRICKLE2 COL2A1 ZNF280D FOXQ1 SOX14 LRFN5 CTDSP1 KDM1B MCIDAS
C1QTNF3 NOP53 SLC2A12 TEAD3 LRIG1 ADAM28 FER1L4 NTRK1 PAMR1 PGM5P4-AS1 MATN2 LUC7L RNASEH2C AKR7A3 MAGEB17 LACTB RASSF6 GPR155 SERHL LMAN1L LINC02171 RANBP3 COPS7B NLRP9 ZNF692
ZNF83 TRPV6 OSR2 INTS3 ISM2 CYP2T1P INPPL1 TFF1 POTEH NEFH SIX5 FAM138B SRSF7 LINC00908 LSAMP-AS1 SMIM11 SLC44A4 ZKSCAN1 E2F3 A4GNT POTEG CAPN8 ZNF503 IL17RC ZNF827

Transcription factor: ISL1 (ISL LIM homeobox 1)
